# laminin-411 trimer

Organism: Mus musculus
Source: Gene Ontology annotations
Aspect: cellular component
Evidence codes: IEA electronic annotation; ISO sequence orthology; ISS sequence or structural similarity; TAS traceable author statement

A laminin complex composed of alpha4, beta1 and gamma1 polypeptide chains.

Genes annotated directly (3):
- Lama4 (laminin, alpha 4): part of, TAS PMID:21421915; IEA
- Lamb1 (laminin B1): part of, TAS PMID:21421915; ISS; IEA; ISO
- Lamc1 (laminin, gamma 1): part of, TAS PMID:21421915; IEA

Identifier: GO:0043257
Synonyms: laminin-411 complex; laminin-8 complex
Parent terms: is a laminin trimer
